# negative regulation of toll-like receptor 4 signaling pathway

Organism: Rattus norvegicus
Source: Gene Ontology annotations
Aspect: biological process
Evidence codes: IBA biological aspect of ancestor; IEA electronic annotation; ISO sequence orthology; ISS sequence or structural similarity

Any process that stops, prevents, or reduces the frequency, rate, or extent of toll-like receptor 4 signaling pathway.

Genes annotated directly (6):
- Bpifb1 (BPI fold containing family B, member 1): involved in, IBA; ISO
- Sqstm1 (sequestosome 1): involved in, IEA; ISO
- Dab2ip (DAB2 interacting protein): involved in, ISS; ISO
- Lyn (LYN proto-oncogene, Src family tyrosine kinase): involved in, ISS; ISO
- Tax1bp1 (Tax1 binding protein 1): involved in, IEA; ISO
- Mfhas1 (multifunctional ROCO family signaling regulator 1): involved in, IEA; ISO

Genes annotated directly: involved in, ISO (11):
- Acod1 (aconitate decarboxylase 1)
- Mir140 (microRNA 140)
- Mir200b (microRNA 200b)
- Mir200c (microRNA 200c)
- Mir20a (microRNA 20a)
- Mir708 (microRNA 708)
- Nr1d1 (nuclear receptor subfamily 1, group D, member 1)
- Rab7b (Rab7b, member RAS oncogene family)
- Ticam2 (TIR domain containing adaptor molecule 2)
- Trem2 (triggering receptor expressed on myeloid cells 2)
- Trim32 (tripartite motif-containing 32)

Identifier: GO:0034144
Synonyms: negative regulation of TLR4 signaling pathway; negative regulation of toll-like receptor 4 signalling pathway
Parent terms: is a negative regulation of immune system process; is a negative regulation of signal transduction; is a regulation of toll-like receptor 4 signaling pathway
Regulates: negatively regulates toll-like receptor 4 signaling pathway
